Organism: Homo sapiens
Source: Harmonizome dataset GeneRIF Biological Term Annotations
Set type: biological term
Association: gene-biological term associations from literature-supported statements describing functions of genes
Measurement: association by literature curation

Genes (187):
ACKR3 ADIPOQ ADIPOR1 AHCY AKR1B10 AKR1C2 AMACR APC AR ATOH1 ATP2A2 AXIN1 BMP4 BUB1 C1QA CALR CASK CASQ1 CASR CAV1 CCNA2 CCNE1 CD44 CDH17 CDK1
CDKN2A CDX1 CDX2 CES2 CLDN1 COL10A1 COL4A5 COL4A6 COXFA4L3 CRNN CTLA4 CTNNB1 CTSD CXADR CYP2C19 CYP2C8 CYP2E1 CYP3A4 CYP3A5 DCLK1 DEFB103B DKK1 DSE EDN1 EDNRA
EDNRB EGFR EMP1 EPCAM ERBB2 ERCC1 ERCC2 ERO1A ESR1 ESR2 EZH2 F2RL1 FAS FASN FGF2 FOXF1 GATA6 GPX1 GPX2 GPX3 GSTM1 GSTO1 GSTP1 GSTT1 GUCY2C
HDAC1 HDGF HFE HIF1A HJV HOXB5 HOXB6 HOXB7 HSPA4 HSPB1 HSPH1 ICAM1 ICAM2 ICAM3 IGF1R IGF2BP3 IL13 IL18 IL19 IL23R IL6 KCNH2 KIT KRT20 KRT7
LCE3D LEP LEPR LGR5 LTA MAD2L1 MAL MAP2K1 MAP2K2 MAPK1 MAPK3 MGMT MIR205 MIR21 MIR31 MIR375 MKI67 MLH1 MTA1 MTHFR MUC1 MUC2 MUC5AC MUC6 MYB
MYC MYO9B NOTCH1 NOX5 NQO1 NR1H4 NR1I2 NRP1 OCLN OGG1 PDGFRA PDPN PDS5B PGA3 PIK3CA PITX1 PKP1 PLN POSTN POU5F1 PPARG PRDX1 PTEN PTGS2 RAD51
RBL2 REG1A RELN RETN ROCK1 ROCK2 RUNX3 S100A2 SELENOP SFRP1 SIRT1 SKI SKIL SMTN SOCS1 SOCS3 SOD2 SOX2 STAT3 TERT TFF1 TIMP3 TK1 TLR4 TLR5
TMEFF2 TMEM97 TMPRSS11B TP53 TP63 TPM1 TSC1 UMPS VEGFA WIF1 WNT2 XRCC1

Set: esophagus
A muscular tube that in humans is about nine inches (23 centimeters) long and passes from the pharynx down the neck between the trachea and the spinal column and behind the left bronchus where it pierces the diaphragm slightly to the left of the middle line and joins the cardiac end of the stomach. (BRENDA Tissue and Enzyme Source Ontology, BTO_0000959)
